Organism: Homo sapiens
Source: ChEA3 tissue library, innate immunity
Content: genes co-expressed with the factor in samples of this tissue

Co-expressed genes (300):
HOXD10, NID2, GATA4, GPR87, AADAC, NKX2-5, PITX2, HOXB9, PAPPA, HOXD11, FOXC2, HOXC8, TSPAN8, KRT8, HMGA2, KRT18, TYRP1, TFPI2, MAGEA2B, TMEM200A, ARSI, LUM, TAGLN, FRMD6, COLEC10,
TEK, MYOCD, BNC1, TBX3, HOXD13, ACTA2, PHLDB2, MAGEA2, GATA6, LRRN4, FOXL1, HAPLN1, PXDN, SERPINH1, DSC3, TRABD2B, NNMT, KRT19, ACTG2, CCN1, HSPB8, GDF6, ANXA10, ADAMTS12, SLCO2A1,
HOXC9, KRT7, MAGEA3, AMOTL2, NPPB, ADGRL4, SOX17, HAND1, GPC6, GPX8, ADAMTS19, COL18A1, PEAR1, SLC22A3, EGFLAM, PRSS23, CTHRC1, LOX, TBX2, CPA4, FKBP10, KDR, NTF3, PRSS35, RP11-64D22.5,
CREB3L1, SYDE1, NPNT, IL33, GKN1, CDH11, KDELR3, TRIM55, CHSY3, JPH2, TPM1, BDKRB1, MYL7, HOXD8, GDF2, SSTR1, ITGA1, MFGE8, DKK1, CCN2, CNN1, FBLIM1, KISS1, ADGRG6, MAGEA12,
ADAMTS1, RGS4, RGS5, PARVA, AJUBA, DLC1, CPZ, LMCD1, FSHR, ITGA2, MFAP2, POSTN, VEGFC, CCDC80, LAMB1, DSP, CALD1, IGFBP7, MAB21L2, WNT2, STC2, BMP4, BDNF, FERMT2, NRK,
TPM2, SERTM2, OSMR, HOXC6, AQP1, CHRM2, GPR176, BMP2, HEG1, MYRF, ADAMTS9, EVA1A, LRIG3, CCN4, FSTL1, ARSJ, MEST, SERPINE1, ZSWIM5P3, PLOD2, TPBG, NUAK1, FOXD1, GJA1, IGF2,
EFEMP2, LOXL2, MYOZ2, MYCT1, ITGB6, SLC7A4, LRRTM1, ACTC1, AFAP1L2, NGF, FDCSP, ARHGAP23, CAVIN1, CRLS1, IL11, AMIGO2, GULP1, SEMA4C, P3H3, EXT1, FBLN2, TGFB2, RAB27B, SCARF2, LYPD6,
SOD3, ITGA11, FZD6, COL3A1, TTC4P1, THY1, AC004231.7, FAM177A1, RRAS2, CACNG6, FKBP14, KIRREL1, ANGPTL4, FGF2, BOK, CCDC85A, LAMC2, EDIL3, PHOX2A, TEAD2, DSTN, PRKCA, TNFAIP1, IGFBP4, TMEM98,
DCBLD2, NXN, KIAA1217, PAWR, NXPE2, MYL9, TM6SF2, SAXO1, TGFB1I1, MXRA8, BGN, THSD1, LINGO2, COL4A6, MGARP, CDH5, TMPRSS11E, KRTAP2-3, RSPO3, AADACP1, CAV2, SRPX2, MSRB3, PTHLH, EBF4,
FSTL3, GNG12, CD248, RP11-468N14.6, ERRFI1, CFL2, NTS, CSRP2, CFH, SOWAHB, VTN, AC005307.3, AADAT, TEAD4, HAND2, ST6GALNAC5, TCIM, LURAP1L, TEAD3, FBP2, LOXL1, COL5A1, KRT8P8, NECTIN3, KISS1R,
FJX1, LRP11, CAP2, HMCN1, MMD, GLI2, MCAM, ROR2, CKAP4, TSPAN9, LRRC32, TCF7L1, IL6ST, SNAI2, BCAR1, ANTXR1, ADAM23, FLNC, SPRR2F, RPL29P19, GNG11, RAMP3, EDNRA, OXTR, IP6K3,
FRZB, CDC42EP4, LAMA5, GPR37, DCBLD1, DOK4, GABRA3, EFEMP1, LARP6, TRPC4, SPARC, CLDN6, KIF7, MDFI, PRICKLE2, ARMCX1, RHOBTB3, RP11-415I12.2, TTC23L, LMO7, SPRY4, LAMC1, RAD21L1, GFPT2, MAGED1

Transcription factor: HOXD9 (homeobox D9)
